Organism: Saccharomyces cerevisiae S288C
Source: Alliance of Genome Resources disease annotations
Evidence codes: IEA electronic annotation

Associated genes (1):
- RPA190 (DNA-directed RNA polymerase I core subunit RPA190): implicated via orthology, IEA based on POLR1A (Hsa)

Disease: acrofacial dysostosis Cincinnati type
An acrofacial dysostosis characterized by a spectrum of mandibulofacial dysostosis phenotypes, such as cleft palate, micrognathia, malar flattening, microcephaly and, in some cases, extrafacial skeletal defects. It is that has material basis in heterozygous mutation in the POLR1A gene on chromosome 2p11.
Identifier: DOID:0060353
Synonyms: AFDCIN; Cincinnati type of acrofacial dysostosis
Parent terms: is a autosomal dominant disease; is a acrofacial dysostosis; is a Mandibulofacial Dysostosis
